GO term: L-methionine (S)-S-oxide reductase activity
Species: Caenorhabditis elegans
Database: Gene Ontology annotations
Description: Catalysis of the reaction: [thioredoxin]-disulfide + L-methionine + H2O = L-methionine (S)-S-oxide + [thioredoxin]-dithiol.
Identifier: GO:0033744
Synonyms: methionine-S-oxide reductase activity
Parent terms: is a oxidoreductase activity, acting on a sulfur group of donors, disulfide as acceptor
Aspect: molecular function
Evidence codes: IBA biological aspect of ancestor; IDA direct assay; IEA electronic annotation

Genes annotated directly (1):
- msra-1 (peptide-methionine (S)-S-oxide reductase): enables, IDA PMID:15639227; IBA; IEA
